# arteriole endothelium, large intestine

Organism: Homo sapiens
Source: Human Reference Atlas ASCT+B tables
Organ: large intestine
References: PMID:24997029; https://doi.org/10.1007/978-1-4939-0897-4_3

Gene markers (3):
- CD34 (CD34 molecule)
- CD36 (CD36 molecule (CD36 blood group))
- PECAM1 (platelet and endothelial cell adhesion molecule 1)

Protein markers (3):
- PECAM1 (platelet and endothelial cell adhesion molecule 1)
- CD34 (CD34 molecule)
- CD36 (CD36 molecule (CD36 blood group))

Located in: submucosa; circular muscle layer; myenteric plexus of Auerbach; longitudinal muscle layer; subserosa; adventitia
